Set: D-247MG
Species: Homo sapiens
Database: Harmonizome dataset COSMIC Cell Line Gene Mutation Profiles
Set type: cell line
Association: gene-cell line associations by mutation of gene in cell line
Measurement: gene mutation by data aggregation

Genes (359):
IGSF10, CPXM2, NLRP11, ANXA4, TRIP11, YLPM1, NCR3LG1, PVRIG, CSN1S1, DPP6, IFI27L2, NPTX2, TTLL4, SBNO2, BIRC3, KRTAP16-1, INHBE, POLR3A, KRTAP5-10, KPTN, ATG9B, MGAT4C, NSUN5, LRRC7, ACSL6,
SERPINE1, GALNT15, ZDHHC15, DUS4L, PI16, NEURL2, CMKLR1, CST4, PHKA2, CCDC39, ADAM21, GMCL1, CARF, ADCY5, NHSL2, FCRLB, SPANXD, LTBP4, DPP4, CSPP1, FAM47C, POLR2A, UNC79, TSC22D1, ZNF521,
CELSR2, ADD2, UHRF1, SLC10A2, CASKIN1, USP13, TPTE, ZC3HAV1, AHNAK, NRP1, KIF2B, TNXB, MUC5AC, CYP26A1, JPH2, TPP1, PRB3, IFRD2, CYP4B1, ZNF841, C1QTNF9, KDM6A, LAS1L, DAND5, FZD10,
PTPN13, COL6A3, XPC, TANK, ZNF717, KIF27, RABEP2, ADRA2A, ARHGAP30, XPO5, POP1, LRP12, PMPCA, RTN3, RGPD4, LRWD1, PTPRS, ZBTB32, GMPPA, PTEN, PRDM7, IGSF3, ZNF831, MEAK7, SLAMF8,
RBP4, USP44, COL4A5, IQSEC1, MUC21, NIBAN2, RBM34, ANO4, TMPRSS11A, FKBP14, UGT3A1, SVEP1, HUWE1, PACS1, AQP7, PKHD1L1, DIS3L, GRIN2A, GNB1L, ZBED2, MORC3, DUS1L, FBXO7, KIF20A, OR6C68,
OR4C13, PDCD4, ANGPTL7, EPHA5, KRT13, LAIR2, TMEM132B, MSR1, GAB4, DELE1, CACNA1B, EEIG2, ALPK3, PTPN3, IFT52, TAF1L, SHC2, CHPF, TG, EXO1, WDR35, TSEN54, SCN3A, ROBO2, DLG3,
TP53BP2, FRAS1, EPAS1, FBXL5, ZC3H18, LMNB2, ITGB2, ANKRD26, SLC22A3, ATP8A2, PLCZ1, MARF1, BAZ1B, RNF111, ENC1, ACOT7, CSRNP1, ST7L, ACTA2, ARMC9, IQCJ, AK7, NPC1, FBXW7, TMCO6,
KIAA1671, DNAH9, CSHL1, DTX2, KRTAP4-9, RAB28, TDP1, ACTRT1, GPR162, C1QTNF6, TRIM27, LRFN2, GPSM1, MUC4, HMMR, CROCC, TNRC6A, OR5AU1, GDF9, PRICKLE1, CREBZF, NGF, OR9G1, S100A16, BRIP1,
ZNHIT6, SCN10A, PRAMEF12, ZNF32, VAMP5, TFAP2D, SIX3, GPATCH2L, TMEM138, DSP, ZBTB25, PCDHA2, FOXO4, DENND4C, ADGRA1, TRANK1, RASSF7, ABCC4, MATCAP2, NR0B2, TAS2R8, SHF, FLT4, PIP4P2, DROSHA,
DRC11, NFIX, ADGRE4P, THADA, SDR42E2, UBQLN3, ANKRD35, BPIFC, ADAMTSL2, SYNE1, ERBB3, ABCA13, TNFRSF17, B3GNT3, ATAD3C, NR2E3, RIPOR3, HTR3A, PER1, SSC4D, ARVCF, FAT1, CYP2A13, NCAN, SCYL2,
CEMIP2, KIR3DL3, OGDH, ALPK1, CAMSAP1, GIN1, MAGED2, ZNF564, LY86, HS3ST4, PLIN4, B3GNT2, DENND4B, TUT4, BCL2L1, CACHD1, MUC16, PLK2, FAM167B, IL1RAP, FAM170A, RAD9A, MUC5B, WBP1, DLGAP2,
WEE1, IL15, CAMK4, ZSCAN18, NELFB, SEL1L2, PRAMEF1, AKAP11, OSGIN2, KMT2D, TEX15, ZBTB8B, GRM5, TSPAN18, TP53INP1, MOB3A, OR52N5, KCNA10, COL4A2, ITIH5, NCR3, TRAM1L1, CEMIP, FLNC, POM121,
KIF7, ZNF519, CTNNA2, PRKDC, PTK2B, NPAS4, OR2A25, CCDC6, OTOG, DEFB4A, CFDP1, ADGRG5, H4C2, CYP11B2, ADAMTS9, PKP1, SAFB2, PWWP3B, PRKX, GAS2L2, MAP3K20, CRISP1, MMP24, CD47, SDK1,
ATF7IP, FGFR1, IQCJ-SCHIP1, NF1, AGBL3, CCDC102B, TCN2, CDH26, PLEKHA4, AOX1, TMEM132E, ABCA2, OR4D1, BICC1, RBM25, MAZ, SLITRK3, RYR2, MUL1, UGT8, SLC15A1, PON3, BUD23, GFOD2, NEDD4,
USE1, PCLO, NEU4, EEFSEC, POMT2, COPB1, TTN, MUC2, RUSC2
